# Caaaaa

Organism: Caenorhabditis elegans
Source: WormBase anatomy annotations

embryonic cell

Genes expressed here (5):
- hcp-3 (Histone H3-like centromeric protein hcp-3): uncertain, WBPaper00005281
- pal-1 (Homeobox protein pal-1): WBPaper00004499
- elt-3 (Transcription factor elt-3): WBPaper00003515 | enriched, WBPaper00061340
- ten-1 (EGF-like domain-containing protein;Teneurin-1;Tox-GHH domain-containing protein): WBPaper00041503
- lat-1 (Latrophilin-like protein 1): WBPaper00041503

Genes expressed here: WBPaper00040986 (8):
- ceh-21 (Homeobox protein ceh-21)
- elt-1 (GATA-type domain-containing protein;Transcription factor elt-1)
- myrf-2 (Myelin regulatory factor homolog 2, N-terminal)
- nfyb-1 (Nuclear transcription factor Y subunit nfyb-1)
- nhr-49 (NR LBD domain-containing protein;Nuclear hormone receptor family member nhr-49)
- R144.3 (C2H2-type domain-containing protein)
- rbm-26 (C3H1-type domain-containing protein;RRM domain-containing protein)
- saeg-2 (Suppressor of activated egl-4 protein 2)

Genes expressed here: enriched, WBPaper00061340 (299):
aagr-4, aass-1, acbp-3, acn-1, aco-1, acox-1.1, acs-5, acsd-1, ahcy-1, aldo-2, alh-10, alh-9, amdh-1, argn-1, B0205.4, B0365.9, B0393.5, B0410.3, best-3, bus-18, C05C8.7, C06C3.4, C06E7.88, C15A11.7, C17C3.1,
C24B5.4, C26B9.3, C26F1.1, C27D8.2, C27D8.3, C29E4.15, C31C9.7, C31H2.4, C35E7.10, C39D10.8, C44C1.1, C44E12.1, C47E12.13, C48E7.1, C49F5.13, C51E3.6, cal-5, cat-4, cbl-1, ceeh-1, cest-24, chpf-2, cht-1, chw-1, cima-1,
cki-2, clec-1, clec-196, col-121, col-176, col-43, col-76, cpg-20, cpg-24, cpg-8, cpin-1, cutl-2, cyn-6, cyp-13A10, cyp-13B1, cyp-13B2, cyp-29A4, cyp-34A1, cysl-2, D1005.2, D1014.2, D2023.1, dbd-2, dcar-1, dct-6,
ddx-19, dhp-1, dhs-21, dhs-27, dhs-28, dhs-4, dhs-8, dmsr-13, dpy-10, dpy-11, dpy-14, dpy-17, dpy-2, dpy-3, dpy-7, dsl-3, dsl-6, E04F6.6, F11A5.9, F11E6.4, F11E6.9, F15B9.8, F16B4.4, F31C3.6, F32H2.6,
F32H5.3, F37A4.4, F37C4.4, F41C3.2, F41E6.5, F41E7.2, F45D3.3, F45D3.4, F45E1.4, F45E10.2, F46F11.7, F46G11.6, F48F7.3, F53B3.5, F55C9.3, F55C9.5, F57B9.1, F58H10.1, F59C6.16, F59D6.1, fah-1, far-3, far-5, fasn-1, fbn-1,
fbxa-42, fbxa-46, fkb-3, frpr-7, gly-6, gmap-1, gpdh-1, gpdh-2, grsp-3, gst-19, gst-20, gst-42, gtnt-2, gtnt-51, H40L08.2, H41C03.1, haao-1, hch-1, hecw-1, hgo-1, hpd-1, hxk-1, idh-1, ifa-3, igdb-3,
ins-34, K01A2.5, K02E10.4, K09G1.1, K10D3.6, kynu-1, lact-5, lam-3, let-4, let-653, lfe-2, lips-10, lrp-1, mab-21, maoc-1, mca-1, mfsc-1, mlt-11, mlt-2, mlt-3, mlt-8, mtre-1, nab-1, nac-1, nac-2,
nekl-2, nhr-14, nhr-147, nhr-178, nhr-208, nhr-43, nhr-57, nhr-62, nhr-97, nhx-1, nhx-3, nit-1, nlp-29, nlp-31, nlp-33, nnt-1, noah-1, noah-2, nsph-1.2, odc-1, pah-1, pcbd-1, pdi-2, pgph-2, pgph-3,
phdh-1, pmp-2, pmt-1, pmt-2, prx-5, ptr-1, ptr-23, ptr-25, pyk-2, qdpr-1, R01H10.4, R05D3.9, R08E5.1, R11F4.1, R148.5, ras-2, rhr-2, rhy-1, rips-1, rmd-2, rml-3, rml-4, rml-5, sams-1, slc-25A29,
sma-1, spe-27, sqrd-1, sqt-3, srb-19, sre-16, sri-40, srlf-1, srm-1, sru-20, swm-1, sym-1, T01D1.8, T04F3.1, T09A5.4, T14B4.5, T19B10.5, T19C4.1, T22B7.3, T24C12.3, T25B9.1, T27D12.6, T28C6.8, taap-1, tag-10,
tatn-1, tbx-8, tdo-2, ttc-36, ttr-18, ttr-2, ttr-20, ttr-3, txdc-12.1, txdc-12.2, txt-5, ugt-58, ugt-60, ugt-61, upp-1, vab-19, VC5.2, ven-1, W10C8.5, wrt-10, Y102A11A.5, Y105C5B.9, Y110A2AL.4, Y15E3A.4, Y22D7AL.9,
Y23H5B.8, Y37A1A.2, Y37E3.30, Y38H8A.1, Y41D4B.6, Y45F10B.59, Y47G6A.21, Y54E10A.17, Y54E5A.8, Y55B1BL.1, Y57G11C.31, Y58A7A.2, Y62E10A.19, Y71F9B.9, Y77E11A.23, Y9C9A.5, ZC449.2, ZK1307.1, ZK185.3, ZK380.5, ZK402.3, ZK550.6, ZK632.4, ZK669.2

Identifier: WBbt:0006076
Parent terms: is a embryonic cell
